Organism: Mus musculus
Source: CellMarker 2.0
Tissue: Breast
Condition: Breast Cancer

Marker genes (3):
- Adgre1 (adhesion G protein-coupled receptor E1): reported as F4/80; experiment (PMID 35167491)
- Itgam (integrin alpha M): experiment (PMID 35167491)
- Ptprc (protein tyrosine phosphatase receptor type C): experiment (PMID 35167491)

Cell type: Tumor‐associated macrophage (TAM), Breast, Breast Cancer
Papers: TAM were identified by F4/80+LY6G–LY6C–CD11b+CD45+ live gating. Tumor-infiltrating CD8 T cells were identified as live CD45+CD11b–CD8+CD4–. CD4 T cells were identified as live CD45+CD11b–CD8–CD4+, and NK cells were identified as live CD45+CD11b–CD8–CD4–CD49b+. JCI insight 2022 (PMID 35167491)
